Organism: Saccharomyces cerevisiae S288C
Source: Alliance of Genome Resources disease annotations
Evidence codes: IEA electronic annotation; IMP mutant phenotype; ISS sequence or structural similarity

Associated genes (4):
- QCR6 (ubiquinol--cytochrome-c reductase subunit 6): implicated via orthology, IEA based on UQCRH (Hsa)
- RIP1 (ubiquinol--cytochrome-c reductase catalytic subunit RIP1): implicated via orthology, IEA based on UQCRFS1 (Hsa)
- TRM5 (tRNA (guanine) methyltransferase): implicated, IMP PMID:26189817; ISS based on TRMT5 (Hsa) PMID:26189817
- MZM1 (Mzm1p): implicated, IMP PMID:24014394; ISS based on LYRM7 (Hsa) PMID:24014394

Further genes annotated to more specific terms (5):
- BCS1 (bifunctional AAA family ATPase chaperone/translocase BCS1)
- CYT1 (ubiquinol--cytochrome-c reductase catalytic subunit CYT1)
- QCR2 (ubiquinol--cytochrome-c reductase subunit 2)
- QCR7 (ubiquinol--cytochrome-c reductase subunit 7)
- QCR8 (ubiquinol--cytochrome-c reductase subunit 8)

Disease: mitochondrial complex III deficiency
A mitochondrial metabolism disease characterized by impaired function of one or more of the proteins making up the mitochondrial respiratory chain complex III.
Identifier: DOID:0111139
Parent terms: is a mitochondrial metabolism disease
Child terms with annotated genes: mitochondrial complex III deficiency nuclear type 1 (1); mitochondrial complex III deficiency nuclear type 3 (1); mitochondrial complex III deficiency nuclear type 4 (1); mitochondrial complex III deficiency nuclear type 5 (1); mitochondrial complex III deficiency nuclear type 6 (1); mitochondrial complex III deficiency nuclear type 8 (1)
